Organism: Homo sapiens
Source: Enrichr library Jensen DISEASES Experimental 2025
Set type: genes associated with a disease
Resource: http://diseases.jensenlab.org/

Genes (140):
IL21R FAM13A CHID1 RPS26 WDR36 HLA-DQB2 SLC25A22 EMSY PTPRC CEBPA CD247 HLA-DQA1 ERBB3 FADS2 TSLP LRP1 IL15RA SLC22A4 RORA TFRC ENDOU RRM2 IRF1 WDR88 RPL41
POLR2L BTG4 SLC22A5 IL4R KLF11 DAGLA IL18RAP FEN1 CYS1 RANBP6 TM9SF2 PMEL COG6 UBAC2 CHRNB4 MYL6B IKZF4 AAGAB RPLP2 TSPAN4 PFKFB3 CAPSL SUOX FTH1 RAPGEF3
LAYN PNPLA2 CHRNA5 GLB1 ZBTB39 MUC5AC TAC3 POU2F1 RPAP3 FADS3 MYRF NEU4 LRRC32 ZBTB10 HDAC7 NSMCE1 HYKK PPP2R1B ARSJ CCR4 MYO1A GNPDA1 ACKR5 TALDO1 HLA-DRB1
HLA-B IL2RA ATP6V1G3 LRP3 HLA-C RBM17 IL33 GRHL1 CHRNA3 CDK2 FADS1 NAB2 IL36R PIDD1 BACH2 SIK2 TAF3 GAL3ST2 SLC48A1 ATG4B GATD1 ADAD1 ESYT1 IL2 RAB5B
MUC5B STAT6 TMPPE ING5 D2HGDH IQCH IL1R1 IL5 IL7R CD151 SPEF2 ZC3H10 AP2A2 IL33R CAMK2D IL18R1 SLC7A10 DTYMK HLA-DQA2 NEMP1 GATA3 PSMA4 SPRY4 MUC6 ZNF652
TMEM258 RAB3IL1 CRACR2B NDFIP1 BEST1 CLEC16A RUNX1 PDCD1 CRTAP CREG1 UGT3A1 TIGD2 PA2G4 CEND1 SMAD3

Set: BRONCHIAL DISEASE
